Organism: Homo sapiens
Source: Harmonizome dataset DisGeNET Gene-Phenotype Associations
Set type: phenotype
Association: gene-phenotype associations curated from genetic association studies
Measurement: genetic association by data aggregation from genome-wide association and other genetic association studies

Genes (233):
ABCB11, ABCB4, ABCC2, ABCD3, ABO, ACADVL, ACP1, ADA2, ADAMTS13, AFP, AHR, AKR1D1, ALB, ALDOA, ALDOB, ANK1, ARR3, ASPG, ATP11C, ATP7A, ATP7B, ATP8B1, BCL2, BPGM, BRCA1,
BRCA2, BTD, CASR, CAT, CCL25, CCL5, CDIN1, CDKN2A, CEACAM3, CEACAM5, CEACAM7, CFTR, CHAT, CLDN1, COG7, COX4I2, CPA1, CPLANE1, CPOX, CRP, CRY2, CRYGC, CTRC, CTSZ, CXADR,
CXCL8, CXCR2, CYP1A1, CYP1A2, CYP7B1, DCDC2, DGUOK, DHFR, DUOX2, DUOXA2, EIF2AK3, EPB41, EPB42, ETFA, ETFB, ETFDH, F2, F5, FLI1, G6PD, GALE, GALT, GAST, GCLC, GGT1,
GGTLC1, GGTLC3, GLRX5, GOT1, GPI, GPR35, GPT, HAMP, HBB, HESX1, HK1, HMGCL, HMOX1, HNF1B, HNF4A, HSD3B7, HSPA4, ICAM1, IER3IP1, IFNL3, IL12A, IL12RB1, IL15, IL2RG, IRF5,
IYD, JAK2, KCNN4, KRAS, KRT18, KRT8, LBR, LGALS3BP, LHX3, LHX4, LIPA, LOC101060233, LOC102724197, LPL, LYST, MMEL1, MMP7, MMP9, MMS19, MPV17, MST1, MVD, NBAS, NBN, NELFCD,
NKX2-5, NR1H4, NR1I2, NR1I3, NR4A3, NUDT10, OCLN, OPN1MW, OPN1MW2, PALB2, PALLD, PAX8, PC, PER3, PEX1, PEX10, PEX11B, PEX12, PEX13, PEX14, PEX16, PEX19, PEX2, PEX26, PEX3,
PEX5, PEX6, PFKM, PKLR, PKM, POLG2, POU1F1, POU2AF1, POU5F1, PRF1, PRKAR1A, PRL, PROP1, PRSS1, PRSS2, PSG2, PTPN3, PVALB, RAB27A, RHAG, RRAS, SEC23B, SERAC1, SERPINA1, SKIC3,
SLC10A1, SLC17A5, SLC22A3, SLC25A13, SLC26A4, SLC2A1, SLC30A10, SLC35A2, SLC4A1, SLC5A5, SLCO1B1, SLCO1B3, SMAD4, SMIM10L2A, SMIM10L2B, SMN1, SMN2, SP110, SPG7, SPIB, SPINK1, SPTA1, SPTB, TBCK, TBX19,
TCF4, TFAM, TG, THRA, THRB, TIMP1, TLR1, TLR2, TNF, TNFSF15, TNPO3, TP53, TPI1, TPO, TRIM13, TRMU, TSHB, TSHR, UBL4A, UGDH, UGGT1, UGT1A1, UGT1A10, UGT1A3, UGT1A4,
UGT1A5, UGT1A6, UGT1A7, UGT1A8, UGT1A9, UNC80, VIPAS39, VPS33B

Set: Icterus
Link: https://www.disgenet.org/browser/0/1/0/C1566050
